Organism: Caenorhabditis elegans
Source: WormEnrichr library Coexpression Predicted GO Biological Process 2018
Set type: genes predicted for the term from their co-expression with genes already linked to it

Genes (129):
- gsy-1 (Glycogen)
- daf-4 (Cell surface receptor daf-4;Serine/threonine-protein kinase receptor;receptor protein serine/threonine kinase)
- pod-2 (acetyl-CoA carboxylase;biotin carboxylase)
- pde-2 (putative 3',5'-cyclic phosphodiesterase pde-2)
- dkf-2 (Serine/threonine-protein kinase dkf-2)
- copb-1 (Coatomer subunit beta)
- sma-9 (Transcription factor sma-9)
- tax-6 (Serine/threonine-protein phosphatase 2B catalytic subunit)
- nkb-1 (Sodium/potassium-transporting ATPase subunit beta-1)
- nhl-2 (B box-type domain-containing protein)
- unc-116 (Kinesin heavy chain)
- pde-6 (Phosphodiesterase;putative 3',5'-cyclic phosphodiesterase pde-6)
- ced-1 (Cell death abnormality protein 1)
- rle-1 (Regulation of longevity by E3 ubiquitin-protein ligase)
- gon-1 (A disintegrin and metalloproteinase with thrombospondin motifs gon-1;Peptidase M12B domain-containing protein)
- plc-1 (1-phosphatidylinositol 4,5-bisphosphate phosphodiesterase epsilon-1;Phosphoinositide phospholipase C)
- tbc-14 (TBC1 domain family member 15)
- lin-14 (Protein lin-14)
- trpp-8 (Trafficking protein particle complex subunit 8)
- daf-5 (Ski protein homolog)
- phka-1 (Phosphorylase b kinase regulatory subunit;putative phosphorylase b kinase regulatory subunit alpha)
- egl-8 (1-phosphatidylinositol 4,5-bisphosphate phosphodiesterase;1-phosphatidylinositol 4,5-bisphosphate phosphodiesterase beta egl-8;Phosphoinositide phospholipase C)
- plx-1 (Sema domain-containing protein)
- kcc-1 (K+/Cl-Cotransporter;Solute carrier family 12 member 6)
- emb-8 (NADPH--cytochrome P450 reductase)
- mgl-2 (G-protein coupled receptors family 3 profile domain-containing protein)
- C01F1.6 (Ankyrin repeat domain-containing protein)
- epg-3 (Ectopic P granules protein 3;Transmembrane protein 49)
- gcy-28 (Receptor-type guanylate cyclase gcy-28)
- pitr-1 (Phosphate transporter)
- sel-2 (Putative neurobeachin homolog)
- cmtr-1 (Cap-specific mRNA (nucleoside-2'-O-)-methyltransferase 1)
- klf-1 (Kruppel-like factor 1)
- cebp-1 (CCAAT/enhancer-binding protein homolog 1)
- hecd-1 (E3 ubiquitin-protein ligase;E3 ubiquitin-protein ligase hecd-1)
- Y70G10A.3 (Solute carrier organic anion transporter family member)
- uso-1 (Uso1_p115_head domain-containing protein)
- epg-5 (Ectopic P granules protein 5)
- hipr-1 (Huntington interacting protein related 1)
- scpl-1 (CTD small phosphatase-like protein 1)
- ikke-1 (Inhibitor of nuclear factor kappa-B kinase epsilon subunit homolog 1)
- hif-1 (Hypoxia-inducible factor 1;PAS domain-containing protein)
- lin-59 (putative histone-lysine N-methyltransferase lin-59)
- vps-11 (Vacuolar protein sorting-associated protein 11 homolog)
- unc-11 (Phosphatidylinositol-binding clathrin assembly protein unc-11)
- catp-7 (Cation-transporting ATPase)
- tbc-17 (CRC domain-containing protein;Rab-GAP TBC domain-containing protein)
- tom-1 (Lethal giant larvae homologue 2 domain-containing protein;V-SNARE coiled-coil homology domain-containing protein)
- unc-16 (JNK-interacting protein)
- spl-3 (sphinganine-1-phosphate aldolase)
- camt-1 (Calmodulin-binding transcription activator homolog 1)
- sqv-6 (Xylosyltransferase sqv-6;protein xylosyltransferase)
- lpin-1 (LNS2/PITP domain-containing protein)
- Y54E2A.4 (Activating signal cointegrator 1 complex subunit 3;SEC63 domain-containing protein)
- dhhc-8 (Palmitoyltransferase)
- rsks-1 (Ribosomal protein S6 kinase beta)
- cyld-1 (ubiquitinyl hydrolase 1)
- hsp-6 (Heat shock protein hsp-6)
- ppm-2 (putative protein phosphatase 2C T23F11.1)
- ego-2 (BRO1 domain-containing protein)
- dyn-1 (Dynamin)
- ceh-18 (Homeobox protein ceh-18;POU domain protein)
- Y41D4A.4 (Transmembrane 9 superfamily member)
- tpa-1 (Protein kinase C-like 1)
- pezo-1 (Piezo-type mechanosensitive ion channel component 1)
- sma-10 (Leucine-rich repeats and immunoglobulin-like domains protein sma-10)
- gbf-1 (Golgi-specific brefeldin A-resistance guanine nucleotide exchange factor 1 homolog)
- clp-1 (Calpain clp-1)
- bar-1 (Beta-catenin/armadillo-related protein 1)
- mnk-1 (MAP kinase-interacting serine/threonine-protein kinase mnk-1)
- ace-2 (Carboxylic ester hydrolase)
- marc-6 (RING-type E3 ubiquitin transferase)
- K02F3.2 (putative calcium-binding mitochondrial carrier K02F3.2)
- cogc-1 (Conserved oligomeric Golgi complex subunit 1)
- nxf-1 (Nuclear RNA export factor 1)
- daf-8 (Smad protein daf-8)
- pifk-1A (1-phosphatidylinositol 4-kinase;PhosphoInositide Four Kinase (PI-4 Kinase))
- prel-3 (PRELI/MSF1 domain-containing protein)
- phkb-1 (Phosphorylase b kinase regulatory subunit)
- dab-1 (PID domain-containing protein)
- skn-1 (BZIP domain-containing protein;Protein skinhead-1)
- rabx-5 (Rab5 GDP/GTP exchange factor)
- pkc-1 (Protein kinase C;Protein kinase C-like 1B)
- gon-2 (LSDAT_euk domain-containing protein;Transient receptor potential channel)
- eat-17 (Rab GTPase-activating protein eat-17)
- nep-2 (Neprilysin-2)
- eat-6 (Sodium/potassium-transporting ATPase subunit alpha)
- kcc-2 (K+/Cl-Cotransporter)
- tub-2 (Tubby C-terminal domain-containing protein)
- grk-2 (G protein-coupled receptor kinase 2)
- pde-3 (Phosphodiesterase;putative 3',5'-cyclic phosphodiesterase pde-3)
- tftc-1 (GTF3C1 extended winged-helix domain-containing protein)
- cnt-1 (ANK_REP_REGION domain-containing protein;Arf-GAP with coiled-coil, ANK repeat and PH domain-containing protein 2;Truncated cnt-1)
- egl-10 (Regulator of G-protein signaling egl-10)
- madf-9 (MADF domain-containing protein)
- hpo-11 (Protein kinase domain-containing protein)
- B0303.11 (Solute carrier family 12 protein B0303.11)
- itr-1 (Inositol 1,4,5-trisphosphate receptor itr-1)
- par-1 (Serine/threonine-protein kinase par-1)
- unc-73 (CRAL-TRIO domain-containing protein;DH domain-containing protein;Rho guanine nucleotide exchange factor 26;Triple functional domain protein)
- let-765 (Protein strawberry notch homolog)
- gcn-1 (TOG domain-containing protein)
- pad-1 (Protein pad-1)
- rpm-1 (E3 ubiquitin-protein ligase rpm-1)
- tpi-1 (Triosephosphate isomerase)
- dlk-1 (Mitogen-activated protein kinase kinase kinase dlk-1)
- rbc-1 (RAVE complex protein Rav1 C-terminal domain-containing protein)
- chc-1 (putative clathrin heavy chain 1)
- tat-2 (Phospholipid-transporting ATPase)
- ubc-8 (UBC core domain-containing protein)
- acly-1 (putative ATP-citrate synthase)
- tsg-101 (Tumor susceptibility gene 101 protein)
- agef-1 (SEC7 domain-containing protein)
- cpna-1 (Copine family protein 1)
- ttc-7 (TPR_REGION domain-containing protein;Tetratricopeptide repeat protein 7 N-terminal domain-containing protein)
- prk-1 (Serine/threonine-protein kinase 1)
- vab-10 (Calponin-homology (CH) domain-containing protein;GAR domain-containing protein;Microtubule-actin cross-linking factor 1;Nesprin-1;Spectrin beta chain)
- nuo-5 (NADH-ubiquinone oxidoreductase 75 kDa subunit, mitochondrial)
- crh-1 (CREB homolog crh-1)
- mca-3 (Calcium-transporting ATPase)
- rde-12 (DEAD-box ATP-dependent RNA helicase rde-12)
- Y56A3A.2 (Membrane-bound transcription factor site-2 protease)
- egl-4 (cGMP-dependent protein kinase;cGMP-dependent protein kinase egl-4)
- hda-4 (Histone deacetylase 4)
- gap-1 (C2 domain-containing protein;GTPase Activating Protein family;Ras GTPase-activating protein gap-1)
- T04A8.7 (1,4-alpha-glucan branching enzyme)
- ncr-1 (NPC intracellular cholesterol transporter 1 homolog 1)
- saeg-1 (Suppressor of activated egl-4 protein 1)
- rme-8 (J domain-containing protein)

Gene set: glucose homeostasis (GO:0042593)
